abnormality of the nipple
Homo sapiens, Harmonizome dataset HPO Gene-Disease Associations

An abnormality of the nipple. (Human Phenotype Ontology, HP_0004404)

Link: http://compbio.charite.de/hpoweb/showterm?id=HP:0004404
Set type: phenotype
Association: gene-phenotype associations by mapping disease genes to disease phenotypes
Measurement: association by data aggregation

Genes (92):
- GNE (glucosamine (UDP-N-acetyl)-2-epimerase/N-acetylmannosamine kinase)
- CBL (Cbl proto-oncogene)
- WNT7A (Wnt family member 7A)
- CILK1 (ciliogenesis associated kinase 1)
- A2ML1 (alpha-2-macroglobulin like 1)
- IBA57 (iron-sulfur cluster assembly factor IBA57)
- AMER1 (APC membrane recruitment protein 1)
- ALG11 (ALG11 alpha-1,2-mannosyltransferase)
- TP63 (tumor protein p63)
- RAF1 (Raf-1 proto-oncogene, serine/threonine kinase)
- B3GLCT (beta 3-glucosyltransferase)
- VTI1A (vesicle transport through interaction with t-SNAREs 1A)
- DPAGT1 (dolichyl-phosphate N-acetylglucosaminephosphotransferase 1)
- CHST3 (carbohydrate sulfotransferase 3)
- SETBP1 (SET binding protein 1)
- ARID1B (AT-rich interaction domain 1B)
- GRIP1 (glutamate receptor interacting protein 1)
- SOS1 (SOS Ras/Rac guanine nucleotide exchange factor 1)
- EFNB1 (ephrin B1)
- CHD7 (chromodomain helicase DNA binding protein 7)
- PNPLA6 (patatin like domain 6, lysophospholipase)
- RAB40AL (RAB40A like)
- PIGT (phosphatidylinositol glycan anchor biosynthesis class T)
- CCDC22 (CCC complex scaffolding subunit CCDC22)
- SMARCA2 (SWI/SNF related BAF chromatin remodeling complex subunit ATPase 2)
- EDARADD (EDAR associated via death domain)
- COX7B (cytochrome c oxidase subunit 7B)
- ARHGAP31 (Rho GTPase activating protein 31)
- PIGL (phosphatidylinositol glycan anchor biosynthesis class L)
- PTEN (phosphatase and tensin homolog)
- KAT6B (lysine acetyltransferase 6B)
- PMM2 (phosphomannomutase 2)
- LETM1 (leucine zipper and EF-hand containing transmembrane protein 1)
- EZH2 (enhancer of zeste 2 polycomb repressive complex 2 subunit)
- MASP1 (MBL associated serine protease 1)
- IKBKG (inhibitor of nuclear factor kappa B kinase regulatory subunit gamma)
- BRAF (B-Raf proto-oncogene, serine/threonine kinase)
- TBX3 (T-box transcription factor 3)
- CHRNG (cholinergic receptor nicotinic gamma subunit)
- PORCN (porcupine O-acyltransferase)
- TFAP2A (transcription factor AP-2 alpha)
- NECTIN1 (nectin cell adhesion molecule 1)
- SMC3 (structural maintenance of chromosomes 3)
- WASHC5 (WASH complex subunit 5)
- INSR (insulin receptor)
- UBE2A (ubiquitin conjugating enzyme E2 A)
- RIT1 (Ras like without CAAX 1)
- SMC1A (structural maintenance of chromosomes 1A)
- WNT3 (Wnt family member 3)
- FIG4 (FIG4 phosphoinositide 5-phosphatase)
- HDAC8 (histone deacetylase 8)
- NRAS (NRAS proto-oncogene, GTPase)
- DOLK (dolichol kinase)
- DHODH (dihydroorotate dehydrogenase (quinone))
- ASXL1 (ASXL transcriptional regulator 1)
- DHCR7 (7-dehydrocholesterol reductase)
- KRAS (KRas proto-oncogene, GTPase)
- UBR1 (ubiquitin protein ligase E3 component n-recognin 1)
- FRAS1 (Fraser extracellular matrix complex subunit 1)
- STUB1 (STIP1 homology and U-box containing protein 1)
- PTPN11 (protein tyrosine phosphatase non-receptor type 11)
- ANTXR1 (ANTXR cell adhesion molecule 1)
- ERCC6 (ERCC excision repair 6, chromatin remodeling factor)
- GPC3 (glypican 3)
- KCTD1 (potassium channel tetramerization domain containing 1)
- EDA (ectodysplasin A)
- SMS (spermine synthase)
- FREM2 (FRAS1 related extracellular matrix 2)
- NIPBL (NIPBL cohesin loading factor)
- GPC4 (glypican 4)
- EPHX1 (epoxide hydrolase 1)
- HDAC4 (histone deacetylase 4)
- UBA1 (ubiquitin like modifier activating enzyme 1)
- ACOX1 (acyl-CoA oxidase 1)
- RAD21 (RAD21 cohesin complex component)
- KIFBP (kinesin family binding protein)
- NELFA (negative elongation factor complex member A)
- OFD1 (OFD1 centriole and centriolar satellite protein)
- ZEB2 (zinc finger E-box binding homeobox 2)
- RAB3GAP2 (RAB3 GTPase activating non-catalytic protein subunit 2)
- RNF216 (ring finger protein 216)
- CPT2 (carnitine palmitoyltransferase 2)
- SEMA3E (semaphorin 3E)
- KANSL1 (KAT8 regulatory NSL complex subunit 1)
- TMCO1 (transmembrane and coiled-coil domains 1)
- MEGF8 (multiple EGF like domains 8)
- TFAP2B (transcription factor AP-2 beta)
- ABCD4 (ATP binding cassette subfamily D member 4)
- NSD2 (nuclear receptor binding SET domain protein 2)
- GNPTAB (N-acetylglucosamine-1-phosphate transferase subunits alpha and beta)
- RIPK4 (receptor interacting serine/threonine kinase 4)
- IGF1R (insulin like growth factor 1 receptor)
